Organism: Drosophila melanogaster
Source: Gene Ontology annotations
Aspect: biological process
Evidence codes: IBA biological aspect of ancestor; IMP mutant phenotype

Genes annotated directly (3):
- spoon (spoonbill): acts upstream of, IMP PMID:27053724
- Tom7 (Translocase of outer membrane 7): involved in, IBA
- larp (La related protein): acts upstream of, IMP PMID:27053724

GO term: positive regulation of protein localization to mitochondrion
Any process that activates or increases the frequency, rate or extent of protein localization to mitochondrion.
Identifier: GO:1903749
Parent terms: is a regulation of protein localization to mitochondrion; is a positive regulation of protein localization
Regulates: positively regulates protein localization to mitochondrion
